Organism: Drosophila melanogaster
Source: Alliance of Genome Resources disease annotations
Evidence codes: IEA electronic annotation

Associated genes (1):
- Glut1 (Glucose transporter 1): marker via orthology, IEA based on SLC2A1 (Hsa)

Further genes annotated to more specific terms (39):
MAN1, GckIII, Ance, CG32683, SerRS, Timp, Vhl, CG7997, Ance-3, Hey, Pten, Ras85D, CG5731, C901, Cdc42, Pvr, sax, CycD, krz, Arr1, gek, vap, Gcn2, Arr2, Ccn,
sima, Mad, Ance-4, Acer, Delta, Ance-5, CG30496, Ccm3, Ance-2, Nos, Galphaq, Vmat, CG30054, CG17760

Disease: hemangioma
A cardiovascular organ benign neoplasm that has material basis in endothelial cells that line blood vessels and is characterized by increased number of normal or abnormal vessels filled with blood.
Identifier: DOID:255
Synonyms: angioma; chorangioma; chorangiomas; hemangiomas
Parent terms: is a cell type benign neoplasm; is a cardiovascular organ benign neoplasm; is a Vascular Tissue Neoplasms
Child terms with annotated genes: Cowden syndrome 1 (1); Sturge-Weber syndrome (3); arteriovenous malformation (16); capillary hemangioma (11); skin hemangioma (2); cavernous hemangioma (12); central nervous system hemangioma (12); hemangioblastoma (7)
